proton motive force-driven ATP synthesis (GO:0015986)
Homo sapiens, miEAA, GO Annotations indirect mature

microRNAs (318):
hsa-let-7a-2-3p, hsa-let-7a-5p, hsa-let-7b-5p, hsa-let-7c-3p, hsa-let-7c-5p, hsa-let-7e-5p, hsa-let-7f-5p, hsa-let-7g-3p, hsa-miR-1-3p, hsa-miR-100-5p, hsa-miR-101-3p, hsa-miR-103a-3p, hsa-miR-10a-5p, hsa-miR-1185-5p, hsa-miR-1228-3p, hsa-miR-1229-3p, hsa-miR-1231, hsa-miR-1233-5p, hsa-miR-125a-5p, hsa-miR-125b-2-3p, hsa-miR-125b-5p, hsa-miR-1260b, hsa-miR-1262, hsa-miR-1267, hsa-miR-1270,
hsa-miR-128-3p, hsa-miR-1287-5p, hsa-miR-1288-5p, hsa-miR-1289, hsa-miR-1290, hsa-miR-1292-3p, hsa-miR-1301-3p, hsa-miR-1303, hsa-miR-134-3p, hsa-miR-138-2-3p, hsa-miR-139-3p, hsa-miR-142-5p, hsa-miR-1468-3p, hsa-miR-148a-5p, hsa-miR-148b-5p, hsa-miR-149-5p, hsa-miR-151a-5p, hsa-miR-1537-5p, hsa-miR-15a-5p, hsa-miR-15b-5p, hsa-miR-16-5p, hsa-miR-17-5p, hsa-miR-181b-5p, hsa-miR-181c-3p, hsa-miR-181d-5p,
hsa-miR-182-5p, hsa-miR-1827, hsa-miR-183-3p, hsa-miR-185-5p, hsa-miR-186-5p, hsa-miR-18a-3p, hsa-miR-18b-3p, hsa-miR-1908-5p, hsa-miR-1910-3p, hsa-miR-192-5p, hsa-miR-193b-3p, hsa-miR-193b-5p, hsa-miR-194-3p, hsa-miR-195-5p, hsa-miR-196a-5p, hsa-miR-196b-5p, hsa-miR-197-3p, hsa-miR-1972, hsa-miR-200b-3p, hsa-miR-200c-3p, hsa-miR-205-3p, hsa-miR-2053, hsa-miR-206, hsa-miR-20a-5p, hsa-miR-215-5p,
hsa-miR-216a-3p, hsa-miR-216a-5p, hsa-miR-218-5p, hsa-miR-219b-3p, hsa-miR-23a-3p, hsa-miR-23b-3p, hsa-miR-24-3p, hsa-miR-25-5p, hsa-miR-26a-5p, hsa-miR-26b-5p, hsa-miR-27a-3p, hsa-miR-27b-3p, hsa-miR-296-3p, hsa-miR-300, hsa-miR-302f, hsa-miR-30b-5p, hsa-miR-30e-5p, hsa-miR-31-5p, hsa-miR-3116, hsa-miR-3117-5p, hsa-miR-3123, hsa-miR-3135b, hsa-miR-3146, hsa-miR-3157-3p, hsa-miR-3157-5p,
hsa-miR-3167, hsa-miR-3181, hsa-miR-3190-5p, hsa-miR-3192-3p, hsa-miR-3198, hsa-miR-32-3p, hsa-miR-3202, hsa-miR-320a-3p, hsa-miR-320b, hsa-miR-324-3p, hsa-miR-324-5p, hsa-miR-331-3p, hsa-miR-335-5p, hsa-miR-339-3p, hsa-miR-33a-3p, hsa-miR-340-3p, hsa-miR-3605-5p, hsa-miR-3613-3p, hsa-miR-3655, hsa-miR-3664-5p, hsa-miR-367-5p, hsa-miR-3675-3p, hsa-miR-3679-5p, hsa-miR-3681-3p, hsa-miR-3689d,
hsa-miR-3714, hsa-miR-371a-5p, hsa-miR-371b-5p, hsa-miR-372-5p, hsa-miR-373-5p, hsa-miR-374a-5p, hsa-miR-374b-3p, hsa-miR-377-5p, hsa-miR-378a-3p, hsa-miR-381-3p, hsa-miR-383-3p, hsa-miR-383-5p, hsa-miR-3926, hsa-miR-3974, hsa-miR-409-3p, hsa-miR-411-5p, hsa-miR-423-3p, hsa-miR-423-5p, hsa-miR-424-5p, hsa-miR-425-5p, hsa-miR-4257, hsa-miR-4269, hsa-miR-4288, hsa-miR-429, hsa-miR-4294,
hsa-miR-4301, hsa-miR-4309, hsa-miR-4318, hsa-miR-4423-5p, hsa-miR-4438, hsa-miR-4446-5p, hsa-miR-4452, hsa-miR-4457, hsa-miR-4468, hsa-miR-4514, hsa-miR-4517, hsa-miR-452-5p, hsa-miR-4524a-5p, hsa-miR-4524b-3p, hsa-miR-4524b-5p, hsa-miR-4531, hsa-miR-4533, hsa-miR-4534, hsa-miR-4536-5p, hsa-miR-4537, hsa-miR-455-3p, hsa-miR-4639-3p, hsa-miR-4640-5p, hsa-miR-4645-5p, hsa-miR-4648,
hsa-miR-4649-3p, hsa-miR-4654, hsa-miR-4671-5p, hsa-miR-4672, hsa-miR-4673, hsa-miR-4676-3p, hsa-miR-4683, hsa-miR-4684-5p, hsa-miR-4691-3p, hsa-miR-4692, hsa-miR-4701-3p, hsa-miR-4717-3p, hsa-miR-4726-5p, hsa-miR-4755-3p, hsa-miR-4762-3p, hsa-miR-4769-5p, hsa-miR-4777-5p, hsa-miR-4803, hsa-miR-483-5p, hsa-miR-484, hsa-miR-488-5p, hsa-miR-490-3p, hsa-miR-493-5p, hsa-miR-497-5p, hsa-miR-4999-3p,
hsa-miR-503-5p, hsa-miR-5091, hsa-miR-513b-5p, hsa-miR-5189-3p, hsa-miR-518d-5p, hsa-miR-518e-5p, hsa-miR-518f-5p, hsa-miR-519a-5p, hsa-miR-519b-5p, hsa-miR-519c-5p, hsa-miR-520c-5p, hsa-miR-522-5p, hsa-miR-523-5p, hsa-miR-526a-5p, hsa-miR-545-3p, hsa-miR-548a-5p, hsa-miR-548ab, hsa-miR-548ad-5p, hsa-miR-548ae-5p, hsa-miR-548ak, hsa-miR-548am-5p, hsa-miR-548ap-5p, hsa-miR-548aq-5p, hsa-miR-548ar-5p, hsa-miR-548as-5p,
hsa-miR-548au-5p, hsa-miR-548av-5p, hsa-miR-548ay-5p, hsa-miR-548b-5p, hsa-miR-548bb-5p, hsa-miR-548c-3p, hsa-miR-548c-5p, hsa-miR-548d-5p, hsa-miR-548h-5p, hsa-miR-548i, hsa-miR-548j-5p, hsa-miR-548k, hsa-miR-548l, hsa-miR-548o-5p, hsa-miR-548p, hsa-miR-548s, hsa-miR-548w, hsa-miR-548y, hsa-miR-5582-5p, hsa-miR-5583-3p, hsa-miR-559, hsa-miR-5590-3p, hsa-miR-569, hsa-miR-5693, hsa-miR-5701,
hsa-miR-6086, hsa-miR-613, hsa-miR-6134, hsa-miR-615-3p, hsa-miR-616-5p, hsa-miR-619-3p, hsa-miR-620, hsa-miR-624-3p, hsa-miR-629-3p, hsa-miR-629-5p, hsa-miR-632, hsa-miR-646, hsa-miR-6499-3p, hsa-miR-6501-5p, hsa-miR-6508-3p, hsa-miR-6511a-5p, hsa-miR-6514-5p, hsa-miR-6516-5p, hsa-miR-652-3p, hsa-miR-653-5p, hsa-miR-658, hsa-miR-6715b-5p, hsa-miR-6736-5p, hsa-miR-6741-5p, hsa-miR-6753-3p,
hsa-miR-6768-5p, hsa-miR-6771-3p, hsa-miR-6778-5p, hsa-miR-6781-5p, hsa-miR-6794-3p, hsa-miR-6807-5p, hsa-miR-6815-5p, hsa-miR-6827-3p, hsa-miR-6832-5p, hsa-miR-6838-5p, hsa-miR-6840-3p, hsa-miR-6851-5p, hsa-miR-6853-5p, hsa-miR-6858-3p, hsa-miR-6865-5p, hsa-miR-6870-3p, hsa-miR-6874-3p, hsa-miR-6877-5p, hsa-miR-6880-5p, hsa-miR-6882-5p, hsa-miR-6895-5p, hsa-miR-7107-3p, hsa-miR-7151-3p, hsa-miR-7160-5p, hsa-miR-7162-3p,
hsa-miR-744-3p, hsa-miR-744-5p, hsa-miR-7847-3p, hsa-miR-7850-5p, hsa-miR-7977, hsa-miR-8054, hsa-miR-8082, hsa-miR-876-5p, hsa-miR-877-3p, hsa-miR-877-5p, hsa-miR-889-3p, hsa-miR-892c-3p, hsa-miR-92a-3p, hsa-miR-92b-3p, hsa-miR-93-5p, hsa-miR-936, hsa-miR-99a-5p, hsa-miR-99b-3p
